Organism: Homo sapiens
Source: miEAA, miRPathDB GO Biological process mature

microRNAs (5):
- hsa-miR-6885-5p
- hsa-miR-328-5p
- hsa-miR-548at-5p
- hsa-miR-9-3p
- hsa-miR-548n

microRNA set: cell migration in hindbrain
